Organism: Homo sapiens
Source: miEAA, miRPathDB KEGG mature

microRNAs (51):
hsa-miR-106a-5p, hsa-miR-106b-5p, hsa-miR-10b-5p, hsa-miR-1233-5p, hsa-miR-125a-5p, hsa-miR-125b-5p, hsa-miR-126-3p, hsa-miR-133b, hsa-miR-139-5p, hsa-miR-143-3p, hsa-miR-146a-5p, hsa-miR-146b-5p, hsa-miR-150-3p, hsa-miR-151a-5p, hsa-miR-155-3p, hsa-miR-155-5p, hsa-miR-17-5p, hsa-miR-184, hsa-miR-196b-5p, hsa-miR-19a-3p, hsa-miR-203a-3p, hsa-miR-204-5p, hsa-miR-21-5p, hsa-miR-22-3p, hsa-miR-223-3p,
hsa-miR-2392, hsa-miR-24-2-5p, hsa-miR-2861, hsa-miR-29a-3p, hsa-miR-29b-3p, hsa-miR-30a-5p, hsa-miR-30c-5p, hsa-miR-30d-5p, hsa-miR-30e-5p, hsa-miR-34a-5p, hsa-miR-365a-3p, hsa-miR-376c-3p, hsa-miR-3929, hsa-miR-422a, hsa-miR-4478, hsa-miR-451a, hsa-miR-494-3p, hsa-miR-503-5p, hsa-miR-5587-3p, hsa-miR-6763-3p, hsa-miR-7-5p, hsa-miR-708-5p, hsa-miR-7152-3p, hsa-miR-887-3p, hsa-miR-92a-1-5p,
hsa-miR-96-5p

microRNA set: Apoptosis
